# INTS6

Organism: Homo sapiens
Source: miEAA, miRTarBase mature

microRNAs (8):
- hsa-miR-155-5p
- hsa-miR-30a-5p
- hsa-miR-192-3p
- hsa-miR-95-5p
- hsa-miR-1-3p
- hsa-miR-4662a-5p
- hsa-miR-4317
- hsa-miR-616-3p
